Organism: Danio rerio
Source: Alliance of Genome Resources disease annotations
Evidence codes: IEA electronic annotation

Associated genes (15):
- plk4 (polo-like kinase 4 (Drosophila)): marker via orthology, IEA based on PLK4 (Hsa)
- rictorb (RPTOR independent companion of MTOR, complex 2b): implicated via orthology, IEA based on RICTOR (Hsa)
- bsg (basigin): marker via orthology, IEA based on BSG (Hsa)
- cd44a (CD44 molecule (IN blood group) a): implicated via orthology, IEA based on CD44 (Hsa)
- ebag9 (estrogen receptor binding site associated antigen 9): marker via orthology, IEA based on EBAG9 (Hsa)
- slco1e1 (solute carrier organic anion transporter family, member 1E1): marker via orthology, IEA based on SLCO1B3 (Hsa)
- slco1f1 (solute carrier organic anion transporter family, member 1F1): marker via orthology, IEA based on SLCO1B3 (Hsa)
- slco1f2 (solute carrier organic anion transporter family, member 1F2): marker via orthology, IEA based on SLCO1B3 (Hsa)
- cd44b (CD44 molecule (IN blood group) b): implicated via orthology, IEA based on CD44 (Hsa)
- slco1d1 (solute carrier organic anion transporter family, member 1D1): marker via orthology, IEA based on SLCO1B3 (Hsa)
- tp73 (tumor protein p73): marker via orthology, IEA based on TP73 (Hsa)
- tnfrsfa (tumor necrosis factor receptor superfamily, member a): marker via orthology, IEA based on TNFRSF10A (Hsa)
- rictora (RPTOR independent companion of MTOR, complex 2 a): implicated via orthology, IEA based on RICTOR (Hsa)
- bcar1 (BCAR1 scaffold protein, Cas family member): implicated via orthology, IEA based on BCAR1 (Hsa)
- xiap (X-linked inhibitor of apoptosis): marker via orthology, IEA based on XIAP (Hsa)

Further genes annotated to more specific terms (68):
- cav1 (caveolin 1)
- fgd1 (FYVE, RhoGEF and PH domain containing 1)
- mmp13b (matrix metallopeptidase 13b)
- anxa2b (annexin A2b)
- cdkn2 (cyclin dependent kinase inhibitor 2)
- tmbim6 (transmembrane BAX inhibitor motif containing 6)
- socs1b (suppressor of cytokine signaling 1b)
- anxa1d (annexin A1d)
- dlg1a (discs large MAGUK scaffold protein 1a)
- prkci (protein kinase C, iota)
- map2k4a (mitogen-activated protein kinase kinase 4a)
- foxc1a (forkhead box C1a)
- csnk1e (casein kinase 1, epsilon)
- dlg1b (discs large MAGUK scaffold protein 1b)
- vegfc (vascular endothelial growth factor c)
- ccl35.1 (chemokine (C-C motif) ligand 35, duplicate 1)
- ncoa4 (nuclear receptor coactivator 4)
- hif1ab (hypoxia inducible factor 1 subunit alpha b)
- socs2 (suppressor of cytokine signaling 2)
- ubr5 (ubiquitin protein ligase E3 component n-recognin 5)
- ntrk3a (neurotrophic tyrosine kinase, receptor, type 3a)
- adam28 (ADAM metallopeptidase domain 28)
- aurka (aurora kinase A)
- crkl (CRK like proto-oncogene, adaptor protein)
- clu (clusterin)
- neflb (neurofilament light chain b)
- mmp13a.1 (matrix metallopeptidase 13a, tandem duplicate 1)
- ntrk3b (neurotrophic tyrosine kinase, receptor, type 3b)
- ezh2 (enhancer of zeste 2 polycomb repressive complex 2 subunit)
- adgrb1b (adhesion G protein-coupled receptor B1b)
- met (MET proto-oncogene, receptor tyrosine kinase)
- hif1aa (hypoxia inducible factor 1 subunit alpha a)
- nefla (neurofilament light chain a)
- ccl35.2 (chemokine (C-C motif) ligand 35, duplicate 2)
- jupa (junction plakoglobin a)
- jupb (junction plakoglobin b)
- xrcc1 (X-ray repair complementing 1)
- mier3b (mesoderm induction early response 1, family member 3 b)
- il13 (interleukin 13)
- map2k4b (mitogen-activated protein kinase kinase 4b)
- fhit (fragile histidine triad diadenosine triphosphatase)
- foxc1b (forkhead box C1b)
- anxa2a (annexin A2a)
- inha (inhibin subunit alpha)
- wif1 (wnt inhibitory factor 1)
- socs3a (suppressor of cytokine signaling 3a)
- anxa1a (annexin A1a)
- abcb4 (ATP binding cassette subfamily B member 4)
- rad50 (RAD50 homolog, double strand break repair protein)
- mier3a (mesoderm induction early response 1, family member 3 a)
- socs3b (suppressor of cytokine signaling 3b)
- adgrb1a (adhesion G protein-coupled receptor B1a)
- ar (androgen receptor)
- socs1a (suppressor of cytokine signaling 1a)
- hoxb7a (homeobox B7a)
- runx3 (RUNX family transcription factor 3)
- anxa1c (annexin A1c)
- akt1 (AKT serine/threonine kinase 1)
- kita (KIT proto-oncogene, receptor tyrosine kinase a)
- areg (amphiregulin)
- arpc2 (actin related protein 2/3 complex, subunit 2)
- anxa1b (annexin A1b)
- kiss1 (KiSS-1 metastasis suppressor)
- ccnd3 (cyclin D3)
- brms1 (BRMS1 transcriptional repressor and anoikis regulator)
- kitb (KIT proto-oncogene, receptor tyrosine kinase b)
- hsd17b1 (hydroxysteroid 17-beta dehydrogenase 1)
- pcna (proliferating cell nuclear antigen)

Disease: breast ductal carcinoma
A breast carcinoma that derives from the lining of milk ducts.
Identifier: DOID:3007
Synonyms: BREAST DUCTAL ADENOCARCINOMA; ductal breast carcinoma; duct carcinoma
Parent terms: is a breast carcinoma; is a Ductal Carcinoma
Child terms with annotated genes: invasive ductal carcinoma (71)
